# mantle zone of m1B

Organism: Mus musculus
Source: Enrichr library Allen Brain Atlas
Set type: genes expressed above or below the brain average in a brain structure
Resource: http://www.brain-map.org/

Up-regulated or higher (301):
Abra, Acly, Adgrv1, Agtr2, Akr1b1, Aldh1a1, Aldh1l1, Aldoc, Alk, Amtn, Angptl1, Angptl3, Ankrd24, Ankrd34b, Ankrd55, Ano10, Antxr1, Anxa10, Ap3s2, Apba1, Apeh, Apoc4, Asl, Asnsd1, Atic,
Atpsckmt, Awat2, B3gat3, Bbs4, Bcas1, Bnip2, C12ORF5, C1ql2, C3ORF67, C8ORF76, C9orf72, C9ORF9, Cables2, Capza1, Carmil3, Casp9, Cast, Ccdc89, Cct8, Cd3g, Cdc6, Cdhr2, Cdr2l, Cep43, Cetn1,
Chaf1a, Chaf1b, Chdh, Chrm5, Chrna1, Chrna4, Chrna5, Chrnb3, Clcn5, Clgn, Clptm1l, Cmklr2, Cnst, Coasy, Col11a1, Col4a2, Coq6, Coq7, Crebzf, Cryba1, Crybb2, Ctnna1, Cubn, Cxcl2, Cyb561d2,
CYP2F1, Cyp2s1, Dbx1, Dck, Ddc, Ddx3x, Dennd1b, Dnpep, Drd2, Eaf1, Elovl6, Eml2, En1, Ercc6l, Esrrb, Esrrg, Exd1, Exosc4, F2r, Fam169a, Fam170a, Fam184a, Fam81b, Fbxw10, Fchsd1,
Fnip2, Foxa1, Foxa2, Fyttd1, Gch1, Gem, Gfra1, Ghsr, Glrx5, Gltpd2, Glyctk, Gpr65, Gtpbp8, Gucy2c, Hcrtr1, Hgd, Hsdl1, Iars2, Icmt, Igsf10, Il13ra1, Il1rl1, Inpp5f, Ints4, Invs,
Iqcj, Iscu, Isl2, Kank4, Kbtbd3, Kcnd3, Kcng4, Kcnj14, Kcnk9, Kcns3, Kif3a, Kifc3, Klf11, Klhl1, Larp4, Lbh, Lefty2, Lipa, Lix1, LOC100506944, LOC102723903, Lrrc24, Lrrc27, Lrrc3b, Lrrc61,
Lrrcc1, Lsm5, Lyzl4, Mageh1, Mapk1ip1l, Mark4, Mboat1, Micos10, Mif, Mkrn2, Mos, Mpl, Mrpl19, Mrpl21, Pip, Naa50, Nanos3, Ndufaf2, Nemp1, Nhlrc1, Nlrp12, Npas1, Nrbp1, Nrip2, Nsmaf,
Nsun4, Ntn1, Ntsr1, Odf4, Ogdhl, Osbpl9, P2rx5, Pappa, Pax5, Pbx3, Pcdh9, Pdcd2, Pdcl3, Pde8a, Pdilt, Phb1, Phospho2, Pigl, Plb1, Pms1, Poc1b, Popdc1, Postn, Ppie, Ppip5k2,
Ppl, Ppm1n, Ppp2r2b, Pptc7, Prkra, Prss21, Ptger2, Qprt, Rab11a, Rab34, Rai14, Rassf6, Rbpj, Rcan3, Rchy1, Recql, Recql5, Ret, Rida, Rimkla, Ripk3, Rit2, Rnf170, Rragb, Rtn4ip1,
Scgb3a2, Sdc2, Sdsl, Sec24a, Senp8, Serpini2, Sfn, Spp1, Sgpp2, Sh2d7, Shd, Slain2, Slc10a4, Slc13a1, Slc13a2, Slc17a8, Slc18a2, Slc18a3, Slc35h1, Slc37a2, Slc39a13, Slc45a1, Slc46a2, Slc4a9, Slc6a16,
Slc6a3, Slc6a4, SLCO1B3, Slfnl1, Sncg, Sntb1, Snx6, Sord, Spem1, Spin4, Spn, Spsb2, Sv2c, Tacr3, Teddm1a, Tgfbr1, Th, Thada, Timcc, Timm8a1, Tmem126b, Tmem154, Tmem53, Tnn, Tph2,
Trim7, Tsc22d3, Tsen15, Tspan12, Ttbk2, Ttc23l, Ttf2, Tubgcp3, Ufsp2, Upf2, Usp8, Vav1, Vegfb, Vma12, Vmo1, Wasf3, Wwp2, Xcr1, Xrcc3, Yes1, Zcchc17, Zfp14, Zic3, ZNF275, ZNF395,
ZNF665

Down-regulated or lower (300):
Npvf, Dnai3, Shc4, Sp110, Cryl1, S100a13, Rai2, Gkn1, Dsc2, Gbp5, Grm2, Slco4c1, Itga7, Syt10, G2e3, Slc12a4, Pnrc2, Bahcc1, Usp28, Stil, Col7a1, Acap3, Myo1e, Axin2, Ccnd2,
Shank3, Trhde, Gpa33, Hand1, Id2, Pde7b, Ets2, Srsf11, Adra2a, Meig1, Per1, Cd37, UGT2B10, Trp53i11, Gcc2, Sel1l3, Mmp25, Gldc, Slc17a7, Fras1, Polr2e, Gpr149, Gas7, Vps45, Ptprr,
Ift27, Jrk, Ski, Ap1s2, Scnn1a, Slco1c1, Atp10a, Fam81a, Il1rap, Xrcc1, Zdhhc18, Zdhhc23, Pard6b, Dlgap1, Gmeb2, Rnf20, Mier2, Uhrf2, Dsg2, Tiam2, Jpt2, Hoxd3, Ly96, Ar, Ncf2,
Exoc3l2, Utp4, Piwil4, C6ORF15, Pus3, Txlnb, Tex28, Trp73, Nol4, Mstn, Tnrc18, Slc39a2, Sema3a, Mindy4, Krt24, Sap18, Bcl9l, C17ORF50, Pdlim5, Sp7, Ror2, Nr2e1, Fbn2, Lonrf3, Capg,
Mef2c, Traip, Ramp1, Mpig6b, Iqcf5, Ubxn6, Lmnb2, Tox, Trps1, Pard3b, Frzb, Dusp23, Crhr2, Fzd3, Arhgef19, Prx, Tac2, Mzf1, Cenpi, Spata24, Egfl7, Cnot3, B3gnt2, Kcnip2, Spib,
Vil1, Catsper1, Rbm44, Ccdc121, Trip6, Cdx2, Tmem52, Lrriq3, Kcnmb2, Egr1, Ppp3ca, Matn3, Ca12, Adam7, Sephs2, Cox7a1, Shb, Tbx4, Slc1a3, Map3k5, Usp46, Ghrh, Golga7b, Polr2g, Irf5,
Trat1, Unc5c, Pask, Plpp4, Gabra2, Mtmr12, Efhc1, ZNF408, Rprm, Rfc5, Pcdhga1, Hoxb3, Tent5d, Tns4, Npy2r, Tm2d2, Il21r, Fabp4, Hnf4a, Hrh2, Mixl1, Sec24d, Clec4a2, Tspan5, Il6,
Sycp2, Iyd, Disp3, C1ORF95, Smarcad1, Lrrtm1, Mgat4a, Lhx6, Calhm4, Glod5, Kmo, Arg2, P2ry6, Alkbh8, Hivep3, Txndc2, Tekt3, Tctn2, Strc, Eef2kmt, Cnot8, Crmp1, Gatc, Cd300lb, Pcdhga4,
Pth, Ptk2b, Mctp1, F11r, Nr3c1, Pcdhga5, Ctcf, Sphk2, Rap2b, Nppc, Mlec, Reln, Zfp451, Pcdhgb2, Pxdn, Vsig10l, Ska1, B3galt2, Prg2, Bag4, Pdcd5, Ccdc86, Tmem215, Cd68, Sumo3,
Dhx33, Il18rap, Gm2a, Ttr, Cdkl5, Spata2l, Rims4, Prpf3, Fyco1, Rgs4, Dusp18, Slc16a7, Plcb2, Hrh1, Il18r1, Foxi3, Zfyve21, Hlf, Aqp2, Gna14, Polq, Mcm6, Islr2, Prkd3, Grpr,
Adamts20, Fkbp5, Zic1, Calhm6, Fndc3b, Hoxa3, Tnik, Psmd8, Arid5a, Foxc1, C20ORF194, Unk, Cdk19, Lpp, Bcl2l11, CYP21A2, Syt5, Dzip1l, Mphosph10, Inf2, Sidt1, C1qtnf3, Dbx2, Rnft1, S100a6,
Gabrg3, Foxl1, Iqcg, C4ORF47, Gprc5a, Numb, Mmd, Tnfaip8l3, Camk2a, Tmem198, Ctsz, Pcdhga9, Bdh2, Abhd12b, Dars2, Abhd2, Drc5, Lhx2, Tcp11x2, Lypd4, Vegfc, Chrm4, Slc16a2, Il20ra, Trim9
